Relations of Homo sapiens XPO1 in curated interaction databases, through Pathway Commons (part 2 of 2)

XPO1 interacts with MYPN (BioGRID) [PMID 26673895]; MYZAP (BioGRID) [PMID 26673895]; N4BP3 (BioGRID) [PMID 26673895]; NABP1 (IntAct/BioGRID) [PMID 26496610]; NACC1 (BioGRID) [PMID 26673895]; NAE1 (BioGRID) [PMID 22863883]; NAF1 (BioGRID) [PMID 26673895]; NANS (HPRD) [PMID 16263121]; NAP1L1 (BioGRID) [PMID 26673895]; NAP1L4 (BioGRID) [PMID 26673895]; NCBP1 (IntAct/BioGRID/HPRD) [PMID 10786834, 19262567, 26673895, 35831314]; NCBP2 (BioGRID/HPRD) [PMID 10786834, 26673895, 35831314]; NCDN (BioGRID) [PMID 26673895]; NCKAP5L (BioGRID) [PMID 26673895]; NCKIPSD (BioGRID) [PMID 26673895]; NCOA3 (BioGRID) [PMID 26673895]; NCOA4 (BioGRID) [PMID 26673895]; NCS1 (BioGRID) [PMID 26673895]; NDE1 (BioGRID) [PMID 26673895]; NDRG1 (BioGRID) [PMID 26344197]; NEDD1 (BioGRID) [PMID 26673895]; NEDD4 (BioGRID) [PMID 31326389]; NEDD4L (BioGRID) [PMID 26673895]; NEK1 (BioGRID) [PMID 26673895]; NEK4 (BioGRID) [PMID 26673895].
XPO1 interacts with NEK9 (BioGRID) [PMID 26673895]; NF2 (HPRD) [PMID 12217955]; NFIA (BioGRID) [PMID 26673895]; NFKB1 (BioGRID) [PMID 26673895]; NFKB2 (BioGRID) [PMID 26673895]; NFKBIA (BioGRID) [PMID 26673895]; NFKBIB (BioGRID) [PMID 26673895]; NFKBIE (BioGRID) [PMID 26673895]; NFX1 (BioGRID) [PMID 26673895]; NHP2 (BioGRID) [PMID 26673895]; NIFK (BioGRID) [PMID 34079125]; NINL (BioGRID) [PMID 26485645]; NIPSNAP1 (BioGRID) [PMID 26673895]; NIPSNAP2 (BioGRID) [PMID 26673895]; NMD3 (IntAct/DIP/BioGRID/HPRD) [PMID 12724356, 19339969, 26673895]; NOB1 (BioGRID) [PMID 26673895]; NOC2L (BioGRID) [PMID 26673895]; NOL9 (BioGRID) [PMID 26673895]; NOLC1 (BioGRID) [PMID 26673895]; NONO (BioGRID) [PMID 26673895]; NOP10 (BioGRID) [PMID 35271311]; NOP58 (BioGRID) [PMID 26673895]; NOS1AP (BioGRID) [PMID 26673895]; NOSIP (BioGRID) [PMID 36690276]; NPEPL1 (BioGRID) [PMID 35831314].
XPO1 interacts with NPM1 (BIND/BioGRID/HPRD) [PMID 16041368, 22833565]; NPTN (BioGRID) [PMID 33961781]; NPY2R (BioGRID) [PMID 33961781]; NR4A1 (IntAct/BioGRID) [PMID 22427340, 26673895]; NRBP2 (IntAct/BioGRID) [PMID 32707033]; NRIP1 (BioGRID/HPRD) [PMID 17053781]; NT5DC3 (BioGRID) [PMID 35831314]; NTRK1 (IntAct/BioGRID) [PMID 25921289, 35384245]; NTRK3 (IntAct/BioGRID) [PMID 35384245]; NUCB1 (BioGRID) [PMID 21988832]; NUCB2 (BioGRID) [PMID 21988832]; NUDC (BioGRID) [PMID 35831314]; NUFIP1 (BioGRID) [PMID 26673895]; NUMA1 (HPRD) [PMID 16263121]; NUMB (BioGRID) [PMID 26673895]; NUMBL (BioGRID) [PMID 26673895]; NUP107 (BioGRID) [PMID 24927568, 35271311]; NUP133 (BioGRID) [PMID 35271311]; NUP153 (BioGRID/HPRD) [PMID 10202161]; NUP155 (BioGRID) [PMID 34079125, 35271311]; NUP210 (BioGRID) [PMID 35271311]; NUP214 (BioGRID/HPRD) [PMID 11425870, 11551912, 15239126, 27613868, 35271311]; NUP42 (BIND) [PMID 10358091]; NUP50 (HPRD) [PMID 10891499]; NUP54 (BioGRID) [PMID 35271311].
XPO1 interacts with NUP62 (BioGRID/HPRD) [PMID 10330396, 11425870, 35271311]; NUP88 (BioGRID) [PMID 33961781, 35271311]; NUP93 (BioGRID) [PMID 35271311]; NUP98 (BioGRID) [PMID 35271311]; NXF1 (BioGRID) [PMID 10668806, 35271311]; NXF3 (BioGRID/HPRD) [PMID 11545741]; NXT1 (BioGRID/HPRD) [PMID 11149927]; OBI1 (BioGRID) [PMID 26673895]; OBSL1 (BioGRID) [PMID 24711643]; OCIAD1 (BioGRID) [PMID 26673895]; OCRL (BioGRID) [PMID 26673895]; OGT (BioGRID) [PMID 32994395]; ORC1 (HPRD) [PMID 11716535]; OSCP1 (BioGRID) [PMID 26673895]; OSER1 (BioGRID) [PMID 26673895]; OTUD1 (BioGRID) [PMID 26673895]; OTUD4 (BioGRID) [PMID 26673895]; OTUD7B (BioGRID) [PMID 21888622]; P2RY10 (BioGRID) [PMID 33961781]; P2RY6 (IntAct/BioGRID) [PMID 30833792]; PABIR1 (BioGRID) [PMID 26673895]; PABIR2 (BioGRID) [PMID 26673895]; PABPC1 (BioGRID) [PMID 26673895]; PABPC1L (BioGRID) [PMID 26673895]; PABPC4 (BioGRID) [PMID 26673895].
XPO1 interacts with PACSIN3 (BioGRID) [PMID 26673895]; PAF1 (BioGRID) [PMID 26673895]; PAGR1 (BioGRID) [PMID 26673895]; PAIP2 (BioGRID) [PMID 26673895]; PAK1 (IntAct/BioGRID) [PMID 31980649]; PAK4 (BioGRID) [PMID 26673895]; PALMD (BioGRID) [PMID 26673895]; PAN3 (BioGRID) [PMID 26673895]; PARP12 (BioGRID) [PMID 26673895]; PASK (BioGRID) [PMID 26673895]; PATL1 (BioGRID) [PMID 26673895]; PAXIP1 (BioGRID) [PMID 26673895]; PCGF5 (BioGRID) [PMID 26673895]; PCYT2 (BioGRID) [PMID 22863883]; PDAP1 (BioGRID) [PMID 26673895]; PDCD2L (BioGRID) [PMID 26673895]; PDCD4 (BioGRID) [PMID 26673895]; PDCD6 (BioGRID) [PMID 26673895]; PDCL (BioGRID) [PMID 26673895]; PDE4B (BioGRID) [PMID 26673895]; PDE8B (BioGRID) [PMID 26673895]; PDGFRB (IntAct/BioGRID) [PMID 35384245]; PDK4 (IntAct/BioGRID) [PMID 32707033]; PDLIM5 (BioGRID) [PMID 26673895, 35831314]; PDLIM7 (BioGRID) [PMID 26673895].
XPO1 interacts with PDPK1 (BioGRID) [PMID 26673895]; PDS5A (BioGRID) [PMID 31010829]; PELO (BioGRID) [PMID 26673895]; PER1 (BioGRID) [PMID 26673895]; PEX19 (BioGRID) [PMID 26673895]; PEX3 (BioGRID) [PMID 34079125]; PEX5 (BioGRID) [PMID 26673895]; PGK1 (HPRD) [PMID 16263121]; PHAX (BioGRID/HPRD) [PMID 10786834, 26673895, 35831314]; PHB1 (IntAct/BioGRID/HPRD) [PMID 16319068, 27025967]; PHETA1 (BioGRID) [PMID 26673895]; PHETA2 (BioGRID) [PMID 26673895]; PHGDH (BioGRID) [PMID 26673895]; PHLDB1 (BioGRID) [PMID 26673895]; PI4KB (BioGRID) [PMID 26673895]; PICALM (BioGRID) [PMID 26673895]; PIH1D1 (BioGRID) [PMID 26673895, 28515276]; PIK3C2B (BioGRID) [PMID 26673895]; PIK3R4 (BioGRID) [PMID 26673895]; PITPNM2 (BioGRID) [PMID 26673895]; PITX1 (BioGRID) [PMID 26673895]; PJA1 (BioGRID) [PMID 26673895]; PJA2 (BioGRID) [PMID 26673895]; PKIA (IntAct/BioGRID) [PMID 20485264, 22833565, 29666234, 31021318]; PKM (HPRD) [PMID 16263121].
XPO1 interacts with PKP3 (BioGRID) [PMID 26673895]; PLD2 (BioGRID) [PMID 26673895]; PLEKHA4 (BioGRID) [PMID 31091453]; PLEKHA5 (BioGRID) [PMID 26673895]; PLEKHA6 (BioGRID) [PMID 26673895]; PLEKHG1 (BioGRID) [PMID 32203420]; PLEKHJ1 (BioGRID) [PMID 26673895]; PLK2 (BioGRID) [PMID 26673895]; PLOD2 (BioGRID) [PMID 35831314]; PLRG1 (BioGRID) [PMID 26673895]; PMS2 (BioGRID) [PMID 17148452]; PNISR (BioGRID) [PMID 26673895]; PNO1 (BioGRID) [PMID 26673895]; POC5 (BioGRID) [PMID 26673895]; POGZ (BioGRID) [PMID 26673895]; POLA2 (BioGRID) [PMID 26673895]; POLD1 (BioGRID) [PMID 26673895]; POLD2 (BioGRID) [PMID 26673895]; POLD3 (BioGRID) [PMID 26673895]; POLR1G (BioGRID) [PMID 34079125]; POLR2A (BioGRID) [PMID 26673895]; POLR2B (BioGRID) [PMID 26673895]; POLR2C (BioGRID) [PMID 26673895]; POLR2E (BioGRID) [PMID 26673895]; POLR2G (BioGRID) [PMID 26673895].
XPO1 interacts with POLR2I (BioGRID) [PMID 26673895]; POLR2K (BioGRID) [PMID 26673895]; POLR2M (BioGRID) [PMID 26673895]; POLR3D (BioGRID) [PMID 26673895]; POMK (IntAct/BioGRID) [PMID 32707033]; POR (BioGRID) [PMID 26344197]; PPARG (BioGRID) [PMID 20026644]; PPIL4 (BioGRID) [PMID 26673895]; PPM1B (BioGRID) [PMID 26673895]; PPP1CA (BioGRID) [PMID 22863883]; PPP1R13L (BioGRID) [PMID 26673895]; PPP1R35 (BioGRID) [PMID 26673895]; PPP1R3D (BioGRID) [PMID 26673895]; PPP2R2A (BioGRID) [PMID 26673895]; PPP4C (IntAct/BioGRID) [PMID 26496610, 26673895]; PPP4R1 (BioGRID) [PMID 26673895]; PPP5C (BioGRID) [PMID 22863883]; PPP6C (BioGRID) [PMID 26673895]; PPP6R1 (BioGRID) [PMID 26673895]; PPP6R2 (BioGRID) [PMID 26673895]; PPP6R3 (BioGRID) [PMID 26673895]; PRCC (BioGRID) [PMID 26673895]; PREP (BioGRID) [PMID 35831314]; PRICKLE3 (BioGRID) [PMID 26673895]; PRKACA (BioGRID) [PMID 26673895].
XPO1 interacts with PRKACB (BioGRID) [PMID 26673895]; PRKAR1A (BioGRID) [PMID 26673895]; PRKAR1B (BioGRID) [PMID 26673895]; PRKAR2A (BioGRID) [PMID 26673895]; PRKCI (BioGRID) [PMID 26673895]; PRKCZ (IntAct/BioGRID) [PMID 32707033]; PRKD2 (IntAct/BioGRID) [PMID 17962809, 26673895]; PRKDC (HPRD) [PMID 16263121]; PRKN (BioGRID) [PMID 35256949, 35509820]; PRKRIP1 (BioGRID) [PMID 26673895]; PRKX (BioGRID) [PMID 26673895]; PRMT1 (HPRD) [PMID 17053781]; PRMT3 (BioGRID) [PMID 26673895]; PRNP (BioGRID) [PMID 36543142]; PROSER2 (BioGRID) [PMID 26673895]; PRP4K (BioGRID) [PMID 26673895]; PRPF31 (BioGRID) [PMID 26673895]; PRPF38A (BioGRID) [PMID 26673895]; PRPF4 (BioGRID) [PMID 26673895]; PRPSAP1 (BioGRID) [PMID 26673895]; PSAT1 (HPRD) [PMID 16263121]; PSMB5 (HPRD) [PMID 16263121]; PSMC2 (BioGRID) [PMID 22939629]; PSME1 (BioGRID) [PMID 35831314]; PSRC1 (BioGRID) [PMID 26673895].
XPO1 interacts with PTBP3 (IntAct) [PMID 22575643]; PTPDC1 (BioGRID) [PMID 26673895]; PTPRE (IntAct/BioGRID) [PMID 27432908, 27880917]; PTPRH (BioGRID) [PMID 28675297]; PTPRM (BioGRID) [PMID 28675297]; PTPRU (BioGRID) [PMID 28675297]; PTTG1 (BioGRID) [PMID 26673895]; PUM1 (BioGRID) [PMID 26673895]; PWP2 (BioGRID) [PMID 26673895]; PXN (BioGRID) [PMID 22833565, 26673895]; PYM1 (BioGRID) [PMID 26673895]; R3HDM1 (BioGRID) [PMID 26673895]; RAB11FIP1 (BioGRID) [PMID 26673895]; RAB11FIP5 (BioGRID) [PMID 26673895]; RAB5B (IntAct/BioGRID) [PMID 26496610]; RABL6 (BioGRID) [PMID 26673895]; RAC1 (IntAct/BioGRID) [PMID 31980649]; RAD18 (BioGRID) [PMID 26673895, 27377895]; RAD51 (IntAct/DIP/BioGRID) [PMID 24013206]; RAE1 (BioGRID) [PMID 35271311]; RAF1 (IntAct/BioGRID) [PMID 26673895, 37045861]; RALB (IntAct/BioGRID) [PMID 31980649]; RAN (BioGRID/HPRD) [PMID 9323133, 10779340, 10786834, 10944119, 12070164, 20026644 and 8 more]; RANBP1 (BioGRID) [PMID 10601307, 10779340, 22833565, 26344197]; RANBP2 (BioGRID/HPRD) [PMID 10601307, 23729730, 35271311].
XPO1 interacts with RANBP3 (BioGRID/HPRD) [PMID 11425870, 12176322, 20026644, 31326389, 35271311]; RANGAP1 (BioGRID) [PMID 23729730, 26344197, 35271311]; RAP1GAP (BioGRID) [PMID 26673895]; RAP1GAP2 (BioGRID) [PMID 26673895]; RAPGEF2 (BioGRID) [PMID 26673895]; RAPGEF6 (BioGRID) [PMID 26673895]; RAPH1 (BioGRID) [PMID 26673895]; RARA (BioGRID) [PMID 22833565]; RASA4 (BIND) [PMID 15574333]; RASSF1 (BioGRID) [PMID 26673895]; RASSF3 (BioGRID) [PMID 26673895]; RASSF7 (BioGRID) [PMID 26673895]; RASSF9 (BioGRID) [PMID 26673895]; RAVER1 (BioGRID) [PMID 26344197]; RBM15 (BioGRID) [PMID 26673895]; RBM17 (BioGRID) [PMID 26673895]; RBM26 (BioGRID) [PMID 26673895]; RBM3 (BioGRID) [PMID 35831314]; RBM33 (BioGRID) [PMID 26673895]; RBM39 (BioGRID) [PMID 28302793]; RBM4 (BioGRID) [PMID 26673895]; RBMS1 (BioGRID) [PMID 26673895]; RBMS2 (BioGRID) [PMID 26673895]; RBPJ (BioGRID) [PMID 26673895]; RCC1 (IntAct/BioGRID/HPRD) [PMID 11932251, 26344197, 35271311].
XPO1 interacts with RCL1 (BioGRID) [PMID 26673895]; RCN2 (BioGRID) [PMID 21988832]; RECQL4 (BioGRID) [PMID 29229926]; REL (BioGRID) [PMID 26673895]; RELA (BioGRID) [PMID 26673895]; RELB (BioGRID) [PMID 26673895]; RFWD3 (BioGRID) [PMID 26673895]; RGPD3 (BioGRID) [PMID 35271311]; RGPD8 (BioGRID) [PMID 35271311]; RGS14 (BioGRID) [PMID 21988832]; RHOB (BioGRID) [PMID 34079125]; RHOF (BioGRID) [PMID 26673895]; RIC8A (BioGRID) [PMID 21988832]; RIC8B (BioGRID) [PMID 26673895]; RICTOR (BioGRID) [PMID 26673895]; RIGI (BioGRID) [PMID 32513696]; RIMKLB (BioGRID) [PMID 26673895]; RING1 (BioGRID) [PMID 26673895]; RIOK1 (BioGRID) [PMID 26673895]; RIOK2 (BioGRID) [PMID 26673895]; RIOK3 (BioGRID) [PMID 26673895]; RIPK1 (BioGRID) [PMID 26673895]; RIPK4 (BioGRID) [PMID 26972000]; RIPOR1 (BioGRID) [PMID 26673895]; RNF10 (BioGRID) [PMID 26673895].
XPO1 interacts with RNF138 (BioGRID) [PMID 26673895]; RNF146 (BioGRID) [PMID 26673895, 30029878]; RNF2 (BioGRID) [PMID 24457600]; RNF216 (BioGRID) [PMID 26673895]; RNF4 (BioGRID) [PMID 29180619]; RNPS1 (BioGRID) [PMID 26673895]; ROGDI (BioGRID) [PMID 26673895]; RPAP1 (BioGRID) [PMID 26673895]; RPAP2 (BioGRID) [PMID 26673895]; RPAP3 (BioGRID) [PMID 26673895]; RPL10A (BioGRID) [PMID 26673895]; RPL18 (BioGRID) [PMID 26673895]; RPL18A (BioGRID) [PMID 26673895]; RPL21 (BioGRID) [PMID 26673895]; RPL23A (BioGRID) [PMID 26673895]; RPL24 (BioGRID) [PMID 26673895]; RPL28 (BioGRID) [PMID 26673895]; RPL4 (BioGRID) [PMID 26673895]; RPL5 (BioGRID/HPRD) [PMID 16263121, 26673895]; RPL6 (BioGRID) [PMID 26673895]; RPL7 (HPRD) [PMID 16263121]; RPL7A (BioGRID) [PMID 26673895]; RPL8 (BioGRID) [PMID 26673895]; RPLP0 (HPRD) [PMID 16263121]; RPRD2 (BioGRID) [PMID 26673895].
XPO1 interacts with RPS10 (BioGRID) [PMID 26673895]; RPS11 (BioGRID) [PMID 26673895]; RPS13 (BioGRID) [PMID 26673895]; RPS14 (BioGRID) [PMID 26673895]; RPS16 (BioGRID) [PMID 26673895]; RPS17 (BioGRID) [PMID 26673895]; RPS18 (BioGRID) [PMID 26673895]; RPS2 (BioGRID) [PMID 26673895]; RPS23 (BioGRID) [PMID 26673895]; RPS25 (BioGRID) [PMID 26673895]; RPS3 (BioGRID) [PMID 26673895]; RPS3A (BioGRID/HPRD) [PMID 16263121, 26673895]; RPS4X (BioGRID/HPRD) [PMID 16263121, 26673895]; RPS5 (BioGRID) [PMID 26673895]; RPS6 (BioGRID/HPRD) [PMID 16263121, 26673895]; RPS6KB1 (BioGRID) [PMID 16895915]; RPS7 (BioGRID) [PMID 26673895]; RPS8 (BioGRID) [PMID 26673895]; RPS9 (BioGRID) [PMID 26673895]; RPSA (BioGRID/HPRD) [PMID 16263121, 26673895]; RPTOR (BioGRID) [PMID 26673895]; RRM1 (BioGRID) [PMID 35831314]; RRP1B (IntAct) [PMID 20926688]; RSRC1 (BioGRID) [PMID 35271311]; RTCB (BioGRID) [PMID 26673895].
XPO1 interacts with RTKN (BioGRID) [PMID 26673895]; RTN3 (BioGRID) [PMID 26673895]; RUFY1 (BioGRID) [PMID 36282215]; RUSC2 (BioGRID) [PMID 26673895]; RUSF1 (BioGRID) [PMID 33961781]; RUVBL1 (BioGRID) [PMID 26673895]; RUVBL2 (BioGRID) [PMID 26673895]; RWDD1 (BioGRID) [PMID 26673895]; RWDD4 (BioGRID) [PMID 26673895]; S100A7 (BioGRID) [PMID 26673895]; SAMD4A (BioGRID) [PMID 26673895]; SAMD4B (BioGRID) [PMID 26673895]; SAP25 (BioGRID) [PMID 16449650]; SAPCD2 (BioGRID) [PMID 26673895]; SARS1 (BioGRID) [PMID 26673895]; SBF2 (BioGRID) [PMID 26673895]; SCHIP1 (BioGRID) [PMID 26673895]; SCIN (BioGRID) [PMID 35831314]; SCPEP1 (BioGRID) [PMID 22863883, 35831314]; SCYL1 (BioGRID) [PMID 26673895]; SCYL2 (BioGRID) [PMID 26673895]; SCYL3 (BioGRID) [PMID 26673895]; SDC3 (BioGRID) [PMID 28675297]; SEC13 (BioGRID) [PMID 26673895]; SEC16A (BioGRID) [PMID 26673895].
XPO1 interacts with SEC23A (BioGRID) [PMID 26673895]; SEC23B (BioGRID) [PMID 26673895]; SEC23IP (BioGRID) [PMID 26673895]; SEC24A (BioGRID) [PMID 26673895]; SEC24B (BioGRID) [PMID 26673895]; SEC24C (BioGRID) [PMID 26673895]; SEC24D (BioGRID) [PMID 26673895]; SEC31A (BioGRID) [PMID 26673895]; SEC61B (BioGRID) [PMID 34079125]; SECISBP2L (BioGRID) [PMID 26673895]; SEPHS1 (BioGRID) [PMID 26344197]; SEPSECS (BioGRID) [PMID 26673895]; SEPTIN10 (BioGRID) [PMID 26673895]; SEPTIN2 (BioGRID) [PMID 26673895]; SEPTIN6 (BioGRID) [PMID 26673895]; SEPTIN7 (BioGRID) [PMID 26673895]; SEPTIN8 (BioGRID) [PMID 26673895]; SEPTIN9 (BioGRID) [PMID 26673895, 35831314]; SERF2 (HPRD) [PMID 16263121]; SERPINB1 (BioGRID) [PMID 22833565]; SERTAD2 (BioGRID) [PMID 17141982]; SET (BioGRID) [PMID 15239126]; SETD2 (BioGRID) [PMID 26673895]; SETD3 (BioGRID) [PMID 35831314]; SETDB1 (BioGRID) [PMID 26673895].
XPO1 interacts with SH3BP2 (BioGRID) [PMID 26673895]; SH3BP5 (BioGRID) [PMID 26673895]; SHANK2 (BioGRID) [PMID 26673895]; SHC1 (BioGRID) [PMID 26673895]; SHKBP1 (BioGRID) [PMID 26673895]; SHQ1 (BioGRID) [PMID 26673895]; SHROOM1 (BioGRID) [PMID 26673895]; SIK1 (BioGRID) [PMID 26673895]; SIK2 (BioGRID) [PMID 26673895]; SIRT2 (BioGRID) [PMID 22833565, 26673895]; SIRT7 (BioGRID) [PMID 22586326]; SKIC8 (BioGRID) [PMID 26673895]; SLAIN2 (BioGRID) [PMID 26673895]; SLC15A3 (IntAct/BioGRID) [PMID 30833792]; SLC16A11 (IntAct) [PMID 28666119]; SLC2A1 (BioGRID) [PMID 33961781]; SLC30A1 (BioGRID) [PMID 22939629]; SLC7A6OS (BioGRID) [PMID 26673895]; SLU7 (BioGRID) [PMID 26673895]; SLX9 (BioGRID) [PMID 26673895]; SMAD1 (BioGRID/HPRD) [PMID 12519765, 26673895]; SMAD4 (BioGRID) [PMID 26673895]; SMAD5 (BioGRID) [PMID 26673895]; SMAP1 (BioGRID) [PMID 26673895]; SMAP2 (BioGRID) [PMID 26673895].
XPO1 interacts with SMARCB1 (BioGRID/HPRD) [PMID 11782423]; SMARCE1 (BioGRID) [PMID 26673895]; SMC3 (BioGRID) [PMID 31010829]; SMG7 (BioGRID) [PMID 26673895]; SMN1 (BioGRID) [PMID 26673895]; SMN2 (BioGRID) [PMID 26673895]; SMU1 (BioGRID) [PMID 26673895]; SMURF1 (BioGRID/HPRD) [PMID 12519765]; SMURF2 (BioGRID) [PMID 27197155]; SNAI1 (BioGRID) [PMID 29331416]; SNAP29 (BioGRID) [PMID 26673895]; SNAPC2 (BioGRID) [PMID 26673895]; SNAPC3 (BioGRID) [PMID 26673895]; SNCA (BioGRID) [PMID 36634849]; SNRK (BioGRID) [PMID 26673895]; SNRNP40 (BioGRID) [PMID 26673895]; SNRNP70 (BioGRID) [PMID 26673895]; SNRPA (BioGRID) [PMID 26673895]; SNRPA1 (BioGRID) [PMID 26673895]; SNRPB2 (BioGRID) [PMID 26673895]; SNTB2 (BioGRID) [PMID 26673895]; SNUPN (IntAct/DIP/BioGRID/HPRD) [PMID 10209022, 19339969, 19339972, 22833565, 23850451, 26673895 and 1 more]; SNX16 (BioGRID) [PMID 26673895]; SNX17 (BioGRID) [PMID 26673895]; SNX18 (BioGRID) [PMID 26673895].
XPO1 interacts with SNX21 (BioGRID) [PMID 26673895]; SNX24 (BioGRID) [PMID 26673895]; SOWAHC (BioGRID) [PMID 26673895]; SOX13 (BioGRID) [PMID 26673895]; SOX2 (BioGRID) [PMID 19591226]; SPAG5 (DIP) [PMID 20805509]; SPATA2 (BioGRID) [PMID 26673895]; SPATA2L (BioGRID) [PMID 26673895]; SPATS2 (BioGRID) [PMID 26673895]; SPICE1 (BioGRID) [PMID 26673895]; SPRTN (BioGRID) [PMID 33567341]; SPTAN1 (HPRD) [PMID 16263121]; SQSTM1 (BioGRID) [PMID 26673895, 33545068]; SRP19 (BioGRID) [PMID 26673895]; SRP54 (BioGRID) [PMID 26673895]; SRP68 (BioGRID) [PMID 26673895]; SRP72 (BioGRID) [PMID 26673895]; SRRD (BioGRID) [PMID 26673895]; SRRT (BioGRID) [PMID 26673895]; SRSF1 (BioGRID) [PMID 26673895]; SRSF2 (BioGRID) [PMID 22939629, 26673895]; SRSF5 (BioGRID) [PMID 26673895]; SRSF6 (BioGRID) [PMID 26673895]; SRSF7 (BioGRID) [PMID 26673895]; SSH2 (BioGRID) [PMID 26673895].
XPO1 interacts with SSRP1 (BioGRID) [PMID 26673895, 35271311]; SSU72 (BioGRID) [PMID 22939629]; SSX2IP (BioGRID) [PMID 26673895]; STAG2 (BioGRID) [PMID 31010829]; STAM2 (BioGRID) [PMID 26673895]; STAT1 (BioGRID/HPRD) [PMID 9205132, 22833565, 26673895]; STAT2 (BioGRID) [PMID 26673895]; STAU1 (BioGRID) [PMID 23125841, 30948266]; STIP1 (BioGRID) [PMID 33239621]; STK10 (BioGRID) [PMID 26673895]; STK24 (BioGRID) [PMID 22863883]; STK3 (BioGRID) [PMID 26673895]; STK4 (IntAct/BioGRID) [PMID 23386615, 26673895]; STN1 (BioGRID) [PMID 26673895]; STOM (BioGRID) [PMID 26344197]; STRADA (BioGRID) [PMID 22833565, 26673895]; STRAP (BioGRID) [PMID 26673895]; STRN3 (BioGRID) [PMID 26673895]; STXBP3 (BioGRID) [PMID 26673895]; STYK1 (IntAct/BioGRID) [PMID 32707033]; SUB1 (BioGRID) [PMID 35271311]; SUGP1 (BioGRID) [PMID 26673895]; SUMO1 (BioGRID) [PMID 23825024, 35271311]; SUMO2 (BioGRID) [PMID 32786267]; SUMO3 (BioGRID) [PMID 35271311].
XPO1 interacts with SUPT16H (BioGRID) [PMID 35271311]; SYAP1 (BioGRID) [PMID 26673895]; SYCP2 (HPRD) [PMID 12493914]; SYDE1 (BioGRID) [PMID 26673895]; SYNRG (BioGRID) [PMID 26673895]; SYVN1 (BioGRID) [PMID 32738194]; TAB1 (BioGRID) [PMID 26673895]; TAB2 (BioGRID) [PMID 26673895]; TAF12 (BioGRID) [PMID 26673895]; TAF13 (BioGRID) [PMID 26673895]; TAGLN (IntAct) [PMID 32774160]; TANC2 (BioGRID) [PMID 26673895]; TBC1D12 (BioGRID) [PMID 26673895]; TBC1D14 (BioGRID) [PMID 26673895]; TBC1D15 (BioGRID) [PMID 26673895]; TBC1D17 (BioGRID) [PMID 26673895]; TBC1D2B (BioGRID) [PMID 26673895]; TBC1D5 (BioGRID) [PMID 26673895]; TBK1 (BioGRID) [PMID 26673895]; TBL1X (BioGRID) [PMID 26673895]; TBL1XR1 (BioGRID) [PMID 26673895]; TCF12 (BioGRID) [PMID 26673895]; TCF25 (BioGRID) [PMID 26673895]; TCF3 (BioGRID) [PMID 26673895]; TCOF1 (BioGRID) [PMID 26673895].
XPO1 interacts with TCP1 (HPRD) [PMID 16263121]; TEDC1 (BioGRID) [PMID 26673895]; TELO2 (BioGRID) [PMID 26673895]; TEPSIN (BioGRID) [PMID 26673895]; TERF1 (IntAct/BioGRID) [PMID 26496610]; TERF2IP (IntAct/BioGRID) [PMID 21044950]; TERT (HPRD) [PMID 10835362]; TFCP2 (BioGRID) [PMID 26673895]; TFE3 (BioGRID) [PMID 26673895]; TFEB (BioGRID) [PMID 26673895]; TFPT (BioGRID) [PMID 26673895]; TGFB1I1 (BioGRID) [PMID 26673895]; TGS1 (IntAct/BioGRID) [PMID 21522132, 26673895]; THRAP3 (BioGRID) [PMID 26673895]; TIAL1 (BioGRID) [PMID 26673895]; TICAM1 (BioGRID) [PMID 26673895]; TJAP1 (BioGRID) [PMID 26673895]; TJP1 (BioGRID) [PMID 26673895]; TJP2 (BioGRID) [PMID 26673895]; TJP3 (BioGRID) [PMID 26673895]; TLK2 (BioGRID) [PMID 22939629]; TMA16 (BioGRID) [PMID 26673895]; TMED8 (BioGRID) [PMID 26673895]; TMEM41B (BioGRID) [PMID 30352685]; TMOD3 (BioGRID) [PMID 35831314].
XPO1 interacts with TNFAIP1 (BioGRID) [PMID 26673895]; TNFRSF1B (IntAct) [PMID 14743216]; TNFSF13B (IntAct/BioGRID) [PMID 30833792]; TNIK (BioGRID) [PMID 26673895]; TNIP1 (BioGRID) [PMID 26673895]; TNIP2 (BioGRID) [PMID 26673895]; TNKS (BioGRID) [PMID 26673895]; TNKS1BP1 (BioGRID) [PMID 26673895]; TNPO2 (BioGRID) [PMID 26344197]; TNRC6C (BioGRID) [PMID 26673895]; TNS3 (BioGRID) [PMID 26673895]; TOB2 (BioGRID) [PMID 26673895]; TOLLIP (BioGRID) [PMID 26673895]; TOM1 (BioGRID) [PMID 26673895]; TOM1L2 (BioGRID) [PMID 26673895]; TOP2A (IntAct/DIP/HPRD) [PMID 12821127, 19955415]; TOP2B (HPRD) [PMID 12821127]; TOR1AIP2 (BioGRID) [PMID 33961781]; TP53 (IntAct/DIP/BioGRID) [PMID 17268548, 18952844, 23825024, 29653964]; TP73 (BioGRID) [PMID 22833565]; TPM3 (HPRD) [PMID 16263121]; TPTE (IntAct/BioGRID) [PMID 28330616]; TRADD (BioGRID) [PMID 26673895]; TRAFD1 (BioGRID) [PMID 26673895]; TRAK1 (BioGRID) [PMID 26673895].
XPO1 interacts with TRAK2 (BioGRID) [PMID 26673895]; TRIM24 (BioGRID) [PMID 32324863, 35803934]; TRIM25 (BioGRID) [PMID 29117863]; TRIM26 (DIP/BioGRID) [PMID 20805509, 26673895]; TRIM29 (BioGRID) [PMID 26673895]; TRIM33 (BioGRID) [PMID 26673895, 36261009]; TRIM37 (BioGRID) [PMID 26673895, 32916597]; TRIM5 (BioGRID) [PMID 26673895]; TRIM67 (BioGRID) [PMID 36215168]; TRIP4 (BioGRID) [PMID 26673895, 27684187]; TRIP6 (BioGRID) [PMID 26673895]; TRUB1 (BioGRID) [PMID 26673895]; TSG101 (BioGRID) [PMID 22939629, 26673895]; TSTD2 (BioGRID) [PMID 26673895]; TTC1 (BioGRID) [PMID 26673895]; TTF2 (BioGRID) [PMID 26673895, 35271311]; TTLL4 (BioGRID) [PMID 26673895]; TUBA1B (BioGRID) [PMID 26673895]; TUBA4A (BioGRID) [PMID 26673895]; TUBB (BioGRID) [PMID 22863883, 22939629]; TUBB3 (BioGRID) [PMID 26673895]; TUBB4A (BioGRID) [PMID 26673895]; TUBB4B (BioGRID) [PMID 22939629, 26673895]; TUBB8 (BioGRID) [PMID 26673895]; TUBG1 (BioGRID) [PMID 26673895].
XPO1 interacts with TUBGCP2 (IntAct/BioGRID) [PMID 26496610]; TUBGCP3 (BioGRID) [PMID 26673895]; TUFM (BioGRID) [PMID 22863883, 26344197]; TWF2 (BioGRID) [PMID 22863883]; TXNIP (BioGRID) [PMID 18062927]; TXNL4B (BioGRID) [PMID 21048991]; TYRO3 (IntAct/BioGRID) [PMID 35384245]; TYSND1 (BioGRID) [PMID 26673895]; UBA1 (BioGRID/HPRD) [PMID 16263121, 35831314]; UBA3 (BioGRID) [PMID 22863883]; UBA5 (BioGRID) [PMID 26673895]; UBAP1 (BioGRID) [PMID 26673895]; UBAP2L (BioGRID) [PMID 26673895]; UBE2I (BioGRID) [PMID 22939629, 35271311]; UBE2Z (BioGRID) [PMID 22939629]; UBP1 (BioGRID) [PMID 26673895]; UBR1 (BioGRID) [PMID 22939629]; UBR5 (DIP/BioGRID) [PMID 20805509, 26673895, 31365120]; UFL1 (BioGRID) [PMID 32807901]; UNC93B1 (IntAct/BioGRID) [PMID 30833792]; UNK (BioGRID) [PMID 25737280]; UPF1 (BioGRID) [PMID 26673895]; UPF2 (BioGRID) [PMID 26673895]; UPF3A (BioGRID) [PMID 26673895]; UPF3B (BioGRID) [PMID 26673895].
XPO1 interacts with URI1 (BioGRID) [PMID 26673895]; URM1 (BioGRID) [PMID 22939629]; USP11 (BioGRID) [PMID 33567341]; USP14 (BioGRID) [PMID 22939629, 31740976]; USP16 (BioGRID) [PMID 24013421]; USP21 (BioGRID) [PMID 21888622]; USP46 (BioGRID) [PMID 26673895]; USP47 (BioGRID) [PMID 26673895]; USP5 (BioGRID) [PMID 35831314]; USP9X (BioGRID) [PMID 26673895]; UTP14A (BioGRID) [PMID 26673895]; UTP15 (BioGRID) [PMID 26673895]; UTP18 (BioGRID) [PMID 26673895]; UTP4 (BioGRID) [PMID 26673895]; UTP6 (BioGRID) [PMID 26673895]; UVRAG (BioGRID) [PMID 26673895]; VAC14 (BioGRID) [PMID 26673895]; VAMP5 (IntAct/BioGRID) [PMID 30833792]; VASP (BioGRID) [PMID 26673895]; VAV1 (IntAct/BioGRID) [PMID 32203420]; VCAM1 (IntAct/BioGRID) [PMID 19738201, 22623428]; VCL (BioGRID) [PMID 22863883]; VIM (BioGRID) [PMID 26673895]; VIPR1 (BioGRID) [PMID 33961781]; VIRMA (BioGRID) [PMID 29507755].
XPO1 interacts with VPS28 (BioGRID) [PMID 26673895]; VPS37A (BioGRID) [PMID 26673895]; VPS37B (BioGRID) [PMID 22939629, 26673895]; VPS52 (BioGRID) [PMID 26673895]; VSIG2 (BioGRID) [PMID 33961781]; WARS1 (BioGRID) [PMID 35831314]; WASHC2A (BioGRID) [PMID 26673895]; WASHC4 (BioGRID) [PMID 26673895]; WASHC5 (BioGRID) [PMID 26673895]; WBP11 (BioGRID) [PMID 35271311]; WDCP (BioGRID) [PMID 26673895]; WDHD1 (BioGRID) [PMID 26673895]; WDR12 (BioGRID) [PMID 22939629]; WDR20 (BioGRID) [PMID 26673895]; WDR43 (BioGRID) [PMID 26673895]; WDR45 (BioGRID) [PMID 26673895]; WDR5 (BioGRID) [PMID 26673895, 33022573]; WDR54 (BioGRID) [PMID 26673895]; WDR55 (BioGRID) [PMID 26673895]; WDR70 (BioGRID) [PMID 26673895]; WDR74 (BioGRID) [PMID 26673895]; WDR76 (BioGRID) [PMID 27248496]; WDR81 (BioGRID) [PMID 26673895]; WDR82 (BioGRID) [PMID 26673895]; WDR89 (BioGRID) [PMID 26673895].
XPO1 interacts with WDR91 (BioGRID) [PMID 26673895]; WDTC1 (BioGRID) [PMID 26673895]; WEE1 (BioGRID) [PMID 19858290, 26673895]; WNK1 (BioGRID) [PMID 26673895]; WRAP73 (BioGRID) [PMID 26673895]; WRNIP1 (BioGRID) [PMID 26673895]; WWC1 (BioGRID) [PMID 26673895]; WWC2 (BioGRID) [PMID 26673895]; WWOX (BioGRID) [PMID 30619736]; XPA (BioGRID) [PMID 26673895]; XPO7 (BioGRID) [PMID 22939629, 26344197]; XRCC1 (BioGRID) [PMID 21909257]; XRCC3 (BioGRID) [PMID 26673895]; XRCC5 (BioGRID) [PMID 35831314]; XRN1 (BioGRID) [PMID 26673895]; XRN2 (BioGRID) [PMID 22939629]; YAE1 (BioGRID) [PMID 26673895]; YAP1 (BioGRID) [PMID 26673895, 27684187]; YBX1 (BioGRID) [PMID 26673895]; YEATS4 (BioGRID) [PMID 26673895]; YTHDF1 (BioGRID) [PMID 26673895]; YTHDF2 (BioGRID) [PMID 26673895]; YTHDF3 (BioGRID) [PMID 26673895]; YWHAE (BioGRID) [PMID 22863883, 23472066, 35831314]; YWHAG (BioGRID) [PMID 26673895].
XPO1 interacts with YWHAH (BioGRID) [PMID 22863883]; YWHAZ (IntAct/BioGRID) [PMID 15161933, 26496610]; ZBED3 (BioGRID) [PMID 26673895]; ZBTB1 (BioGRID) [PMID 26673895]; ZBTB2 (BioGRID) [PMID 33301849]; ZC2HC1A (BioGRID) [PMID 26673895]; ZC3H12A (BioGRID) [PMID 26673895]; ZC3H12C (BioGRID) [PMID 26673895]; ZC3H15 (BioGRID) [PMID 26673895]; ZC3H7A (BioGRID) [PMID 26673895]; ZC3HAV1 (BioGRID) [PMID 26673895]; ZCCHC8 (BioGRID) [PMID 26673895]; ZDHHC5 (IntAct) [PMID 31402609]; ZFP36 (BioGRID) [PMID 26673895]; ZFP36L1 (BioGRID) [PMID 26673895]; ZFP36L2 (BioGRID) [PMID 26673895]; ZFYVE1 (BioGRID) [PMID 26673895]; ZNF330 (BioGRID) [PMID 26673895, 34079125]; ZNF598 (BioGRID) [PMID 28685749]; ZNFX1 (BioGRID) [PMID 26673895]; ZNHIT2 (BioGRID) [PMID 26673895]; ZNHIT3 (BioGRID) [PMID 26673895]; ZNRF2 (BioGRID) [PMID 26673895]; ZRANB1 (BioGRID) [PMID 35944360]; ZSWIM8 (BioGRID) [PMID 26673895].
XPO1 interacts with ZUP1 (BioGRID) [PMID 29563501]; ZYX (BioGRID) [PMID 26673895].
XPO1 is in a complex with AURKB (CORUM) [PMID 17099693]; BIRC5 (CORUM) [PMID 17099693]; NCBP1 (CORUM) [PMID 10786834]; NCBP2 (CORUM) [PMID 10786834]; PHAX (CORUM) [PMID 10786834]; RAN (CORUM) [PMID 10209022, 10786834]; SNUPN (CORUM) [PMID 10209022].